Notch receptor processing, ligand-independent
Rattus norvegicus, Gene Ontology annotations

The proteolytic cleavages to the Notch protein that occur prior to ligand binding. A primary cleavage event within the extracellular domain whilst the Notch protein in still in the secretory pathway, leads to the transportation of a processed heterodimer to the cell surface.

Identifier: GO:0035334
Parent terms: is a protein processing; part of Notch receptor processing
Aspect: biological process
Evidence codes: IEA electronic annotation; ISO sequence orthology

Genes annotated directly (1):
- Tm2d3 (TM2 domain containing 3): involved in, IEA; ISO
